Organism: Homo sapiens
Source: Probes & Drugs

Targets (6):
- LMNA (lamin A/C): biochemical pActivity 4.65
- L3MBTL1 (L3MBTL histone methyl-lysine binding protein 1): biochemical pActivity 4.4
- IMPA1 (inositol monophosphatase 1): biochemical pActivity 7.0
- MAPT (microtubule associated protein tau): biochemical pActivity 4.9
- RORC (RAR related orphan receptor C): biochemical pActivity 5.4
- AMPC: biochemical pActivity 5.55

Compound: PD229841
